Organism: Homo sapiens
Source: Orphanet rare diseases and associated genes

Associated genes (1):
- REN (renin): disease-causing germline mutation(s), PMID:21473025

Disease: REN-related autosomal dominant tubulointerstitial kidney disease
A rare autosomal dominant tubulointerstitial kidney disease (ADTKD) of childhood due to REN mutations and characterized by early onset hypoproliferative anemia, hyperuricemia, gout, and slowly progressive tubulointerstitial kidney disease.
Identifier: ORPHA:217330
Parent terms: is a Autosomal dominant tubulointerstitial kidney disease
